Relations of Homo sapiens EFCAB13 in curated interaction databases, through Pathway Commons

EFCAB13 interacts with CHMP4B (BioGRID) [PMID 31586073]; LYRM4 (BioGRID) [PMID 33961781]; NFS1 (BioGRID) [PMID 33961781]; PPP1R10 (BioGRID) [PMID 33961781]; ZC3H4 (BioGRID) [PMID 33961781].